# Endodermal cell, Foregut endoderm

Organism: Mus musculus
Source: CellMarker 2.0
Tissue: Foregut endoderm
Condition: normal

Marker genes (4):
- Hhex (hematopoietically expressed homeobox): experiment (PMID 33106598)
- Nepn (nephrocan): experiment (PMID 33106598)
- Pax9 (paired box 9): experiment (PMID 33106598)
- Wnt5b (WNT family member 5B): experiment (PMID 33106598)

Cell Ontology: CL:0000223
Papers: Single-cell patterning and axis characterization in the murine and human definitive endoderm. Cell research 2020 (PMID 33106598)
